Organism: Homo sapiens
Source: MSigDB 2026.2.Hs, GO molecular function

Members (6):
CD1E, PSAP, CD1A, CD1C, CD1D, CD1B

Gene set: GOMF_LIPID_ANTIGEN_BINDING
lipid antigen binding
Exact source: GO:0030882
